Organism: Mus musculus
Source: MSigDB 2026.2.Mm, GO biological process

Members (57):
- Trp53 (transformation related protein 53)
- Prkag2 (protein kinase, AMP-activated, gamma 2 non-catalytic subunit)
- Slc2a1 (solute carrier family 2 (facilitated glucose transporter), member 1)
- Sesn3 (sestrin 3)
- Sirt1 (sirtuin 1)
- Szt2 (SZT2 subunit of KICSTOR complex)
- Tbl2 (transducin (beta)-like 2)
- Aldoa (aldolase A, fructose-bisphosphate)
- Zc3h12a (zinc finger CCCH type containing 12A)
- Xbp1 (X-box binding protein 1)
- Atf4 (activating transcription factor 4)
- Nfe2l2 (nuclear factor, erythroid derived 2, like 2)
- Pik3r4 (phosphoinositide-3-kinase regulatory subunit 4)
- Mtmr3 (myotubularin related protein 3)
- Asns (asparagine synthetase)
- Kptn (kaptin)
- Hspa5 (heat shock protein family A (Hsp70) member 5)
- Eif2ak3 (eukaryotic translation initiation factor 2 alpha kinase 3)
- Prkaa2 (protein kinase, AMP-activated, alpha 2 catalytic subunit)
- Stk11 (serine/threonine kinase 11)
- 4921509C19Rik (RIKEN cDNA 4921509C19 gene)
- Pick1 (protein interacting with C kinase 1)
- Itfg2 (integrin alpha FG-GAP repeat containing 2)
- Hnrnpa1 (heterogeneous nuclear ribonucleoprotein A1)
- Axin1 (axin 1)
- Ifi207 (interferon activated gene 207)
- Kics2 (KICSTOR subunit 2)
- Plin3 (perilipin 3)
- Prkaa1 (protein kinase, AMP-activated, alpha 1 catalytic subunit)
- Pmaip1 (phorbol-12-myristate-13-acetate-induced protein 1)
- Slc7a5 (solute carrier family 7 (cationic amino acid transporter, y+ system), member 5)
- Cpeb4 (cytoplasmic polyadenylation element binding protein 4)
- Nuak2 (NUAK family, SNF1-like kinase, 2)
- Becn1 (beclin 1, autophagy related)
- Pik3c3 (phosphatidylinositol 3-kinase catalytic subunit type 3)
- Ywhaz (tyrosine 3-monooxygenase/tryptophan 5-monooxygenase activation protein, zeta polypeptide)
- Tulp3 (TUB like protein 3)
- Sesn2 (sestrin 2)
- Bcl2 (B cell leukemia/lymphoma 2)
- Suv39h1 (suppressor of variegation 3-9 1)
- Upp1 (uridine phosphorylase 1)
- Rrp8 (ribosomal RNA processing 8)
- Prkag1 (protein kinase, AMP-activated, gamma 1 non-catalytic subunit)
- Plin2 (perilipin 2)
- Kat5 (K(lysine) acetyltransferase 5)
- Atg14 (autophagy related 14)
- Mybbp1a (MYB binding protein (P160) 1a)
- Higd1a (HIG1 domain family, member 1A)
- Bhlha15 (basic helix-loop-helix family, member a15)
- Foxo3 (forkhead box O3)
- Gck (glucokinase)
- Prkag3 (protein kinase, AMP-activated, gamma 3 non-catalytic subunit)
- Psenen (presenilin enhancer gamma secretase subunit)
- Ywhag (tyrosine 3-monooxygenase/tryptophan 5-monooxygenase activation protein, gamma polypeptide)
- Sesn1 (sestrin 1)
- Chka (choline kinase alpha)
- Sh3glb1 (SH3-domain GRB2-like B1 (endophilin))

Gene list: GOBP_CELLULAR_RESPONSE_TO_GLUCOSE_STARVATION
cellular response to glucose starvation
Exact source: GO:0042149
